GO term: voltage-gated monoatomic ion channel activity
Species: Saccharomyces cerevisiae S288C
Database: Gene Ontology annotations
Description: Enables the transmembrane transfer of an ion by a voltage-gated channel. An ion is an atom or group of atoms carrying an electric charge by virtue of having gained or lost one or more electrons. A voltage-gated channel is a channel whose open state is dependent on the voltage across the membrane in which it is embedded.
Identifier: GO:0005244
Synonyms: voltage gated ion channel activity; voltage-dependent ion channel activity
Parent terms: is a monoatomic ion channel activity; is a voltage-gated channel activity
Child terms with annotated genes: voltage-gated monoatomic anion channel activity (3); voltage-gated monoatomic cation channel activity (2)
Aspect: molecular function
Evidence codes: IDA direct assay

Genes annotated directly (1):
- YVC1 (Yvc1p): enables, IDA PMID:1700419

Further genes annotated to more specific terms (5):
GEF1, POR1, POR2, TOK1, CCH1
